GTP binding (GO:0005525)
Caenorhabditis elegans, WormEnrichr library GO Molecular Function GeneRIF

Set type: genes linked to the term through PubMed papers that mention both

Genes (86):
let-99, cyk-4, unc-40, chdp-1, ani-1, vab-1, rab-28, gbb-1, bmk-1, lin-45, gdi-1, mrck-1, noah-2, nrf-5, sar-1, unc-119, nlp-12, arl-3, mtcu-1, gop-1, let-502, spd-1, eri-1, vps-33.1, amph-1,
mttu-1, par-6, lrk-1, sec-10, mig-39, ced-7, spv-1, rab-11.1, crml-1, cdc-42, rho-1, ral-1, act-1, unc-104, sorf-1, rab-10, ctbp-1, mig-2, mut-16, pat-2, snt-1, unc-108, lat-1, sorf-2, mtcu-2,
ced-10, mom-5, rab-5, unc-116, par-3, unc-6, sid-3, dma-1, ngp-1, arl-8, nphp-2, ccm-3, ksr-1, ran-1, amx-2, rhgf-2, unc-5, vps-34, ina-1, rei-1, aex-3, grk-2, tbc-2, unc-73, madd-3,
gpa-3, rpm-1, rab-3, vps-33.2, arl-13, csr-1, nca-2, cls-1, ndc-80, atg-9, dop-3
